fatty acid alpha-oxidation
Gallus gallus, Gene Ontology annotations

A metabolic pathway by which 3-methyl branched fatty acids are degraded. These compounds are not degraded by the normal peroxisomal beta-oxidation pathway, because the 3-methyl blocks the dehydrogenation of the hydroxyl group by hydroxyacyl-CoA dehydrogenase. The 3-methyl branched fatty acid is converted in several steps to pristenic acid, which can then feed into the beta-oxidative pathway.

Identifier: GO:0001561
Parent terms: is a fatty acid catabolic process; is a fatty acid oxidation
Aspect: biological process
Evidence codes: IBA biological aspect of ancestor; IEA electronic annotation

Genes annotated directly (4):
- PHYH (phytanoyl-CoA 2-hydroxylase): involved in, IEA; IBA
- ILVBL (ilvB acetolactate synthase like): involved in, IEA
- HAO1 (hydroxyacid oxidase 1): involved in, IEA
- HACL1 (2-hydroxyacyl-CoA lyase 1): involved in, IBA; IEA
